microRNA set: SARS2
Species: Homo sapiens
Database: miEAA, miRTarBase mature

microRNAs (3):
hsa-miR-324-5p hsa-miR-193b-3p hsa-miR-92a-3p
